Disease: familial erythrocytosis 4
Species: Caenorhabditis elegans
Database: Alliance of Genome Resources disease annotations
Description: A primary polycythemia that has material basis in autosomal dominant inheritance of gain-of-function mutations in the EPAS1 gene on chromosome 2p21.
Identifier: DOID:0080339
Synonyms: ECYT4; EPAS1-RELATED CONDITION
Parent terms: is a primary polycythemia
Evidence codes: IEA electronic annotation

Associated genes (1):
- hif-1 (Hypoxia-inducible factor 1;PAS domain-containing protein): implicated via orthology, IEA based on EPAS1 (Hsa)
